Organism: Homo sapiens
Source: CellMarker 2.0
Tissue: Retinal pigment epithelium
Condition: normal

Marker genes (3):
- CD8B (CD8 subunit beta): experiment (PMID 33187533)
- CD2 (CD2 molecule): experiment (PMID 33187533)
- NKG7 (natural killer cell granule protein 7): experiment (PMID 33187533)

Cell type: Effector T(Teff) cell, Retinal pigment epithelium
Cell Ontology: CL:0000911
Papers: Ocular macrophage origin and heterogeneity during steady state and experimental choroidal neovascularization. Journal of neuroinflammation 2020 (PMID 33187533)
